Organism: Homo sapiens
Source: Harmonizome dataset GO Biological Process Annotations 2025
Set type: biological process
Association: gene-biological process associations from curated gene annotations
Measurement: association by literature curation

Genes (7):
- STAT5A (signal transducer and activator of transcription 5A)
- RBM15 (RNA binding motif protein 15)
- JAK2 (Janus kinase 2)
- CIB1 (calcium and integrin binding 1)
- SH2B3 (SH2B adaptor protein 3)
- MPL (MPL proto-oncogene, thrombopoietin receptor)
- THPO (thrombopoietin)

Gene set: thrombopoietin-mediated signaling pathway
A series of molecular signals initiated by the binding of a thrombopoietin to the thrombopoietin receptor on the surface of a cell, and ending with regulation of a downstream cellular process, e.g. transcription. (Gene Ontology, GO_0038163)
Link: http://amigo.geneontology.org/amigo/term/GO:0038163
